# N-acetylglutamate synthase deficiency

Organism: Danio rerio
Source: Alliance of Genome Resources disease annotations
Evidence codes: IEA electronic annotation

A urea cycle disorder characterized by accumulation of ammonia in the blood that has material basis in homozygous or compound heterozygous mutation in the NAGS gene on chromosome 17q21.31.

Associated genes (1):
- nags (N-acetylglutamate synthase): implicated via orthology, IEA based on NAGS (Hsa)

Identifier: DOID:0112258
Synonyms: hyperammonemia due to N-acetylglutamate synthase deficiency; hyperammonemia due to N-acetylglutamate synthetase deficiency; N-Acetyl Glutamate Synthetase Deficiency; N-acetylglutamate synthetase deficiency; NAGSD; NAGS deficiency
Parent terms: is a autosomal recessive disease; is a urea cycle disorder
